Organism: Rattus norvegicus
Source: Gene Ontology annotations
Aspect: molecular function
Evidence codes: IDA direct assay; IEA electronic annotation; ISO sequence orthology

Genes annotated directly (2):
- P2rx5 (purinergic receptor P2X 5): enables, IDA PMID:8786426; IEA; ISO
- P2rx4 (purinergic receptor P2X 4): enables, IDA PMID:24817123

Further genes annotated to more specific terms (7):
- Ccdc51 (coiled-coil domain containing 51)
- Cftr (CF transmembrane conductance regulator)
- P2rx1 (purinergic receptor P2X 1)
- P2rx2 (purinergic receptor P2X 2)
- P2rx3 (purinergic receptor P2X 3)
- P2rx6 (purinergic receptor P2X 6)
- P2rx7 (purinergic receptor P2X 7)

GO term: ATP-gated ion channel activity
Enables the transmembrane transfer of an ion by a channel that opens when ATP has been bound by the channel complex or one of its constituent parts.
Identifier: GO:0035381
Parent terms: is a ligand-gated channel activity
Child terms with annotated genes: extracellularly ATP-gated monoatomic cation channel activity (7); mitochondrial ATP-gated potassium channel activity (1); intracellularly ATP-gated ion channel activity (1)
